Organism: Bos taurus
Source: Gene Ontology annotations
Aspect: biological process
Evidence codes: IBA biological aspect of ancestor

Genes annotated directly (1):
- PFDN5 (prefoldin subunit 5): involved in, IBA

GO term: RNA polymerase I assembly
The aggregation, arrangement and bonding together of a set of components to form the eukaryotic RNA polymerase I complex.
Identifier: GO:1990113
Synonyms: DNA-directed RNA polymerase I complex assembly; RNA Polymerase I complex assembly
Parent terms: is a protein-containing complex assembly
